Organism: Salmonella enterica Typhimurium LT2
Source: iModulonDB, dataset core
Method: independent component analysis of an RNA expression compendium
Expression variance explained: 0.25%

Member genes:
- kdpC (STM0704): P-type ATPase, high-affinity potassium transport system, C chain [Inorganic ion transport and metabolism]
- kdpB (STM0705): P-type ATPase, high-affinity potassium transport system, B chain [Inorganic ion transport and metabolism]
- kdpA (STM0706): P-type ATPase, high-affinity potassium transport system, A chain [Inorganic ion transport and metabolism]

iModulon: kdpE iModulon
Regulator: kdpE
Category: Uncharacterized
Overlap with the known regulon: precision 100%, recall 100%
